plus-end directed microfilament motor activity
Gallus gallus, Gene Ontology annotations

A motor activity that generates movement along a microfilament towards the plus end, driven by ATP hydrolysis. The minus end of an actin filament is the end that does not preferentially add actin monomers.

Identifier: GO:0060002
Synonyms: barbed-end directed actin-filament motor activity; plus-end directed actin-filament motor activity
Parent terms: is a microfilament motor activity
Aspect: molecular function
Evidence codes: IBA biological aspect of ancestor; IDA direct assay; IEA electronic annotation

Genes annotated directly (4):
- MYO6 (myosin VI): enables, IDA PMID:15044955
- MYO3A (myosin IIIA): enables, IEA
- MYO10 (myosin X): enables, IBA
- MYO19 (myosin XIX): enables, IEA
